Organism: Rattus norvegicus
Source: Rat Genome Database, Mammalian Phenotype annotations

Genes whose perturbation gives this phenotype (1):
- Cyp27b1 (cytochrome P450, family 27, subfamily b, polypeptide 1): PMID:32231239

Phenotype: increased bone mineral density of femur
elevation in the quantitative measurement value of mineral content of bone in the long bone of the thigh
Identifier: MP:0020011
Synonyms: increased BMD of femur; increased femur bone mineral density
Parent terms: is a increased bone mineral density; is a abnormal bone mineral density of femur
